HESX1 (HESX homeobox 1)
Homo sapiens, ChEA3 tissue library, all tissues

Content: genes co-expressed with the factor in samples of this tissue

Co-expressed genes (300):
RP3-401D24.1, BBS9, KRT8P10, MCC, POU5F1B, USP44, NEK2, RPS27, LARP7, RP11-146F11.2, RP11-486M3.3, SKA1, PTMA, POLR3G, TERF1, SEM1, CNMD, CYP2S1, RP11-701H24.9, KRT18P51, NR6A1, SEMA6A, RPL39L, SLC16A1, MGST1,
NOP10, SNRPG, ERVMER34-1, SSBP1, DAP3P2, SLIRP, SNRPF, PBDC1, TATDN1, CKS2, L1TD1, SNRPE, PSMB6, TMEM258, NCAPD2P1, CTSV, NDUFB4, LSM3, KNOP1, POMP, UGP2, ANKRD18CP, RP11-240B13.2, HSPE1, MTA3,
CNIH4, EXPH5, ZFP42, C18orf54, ZNF281, KRTCAP3, HLA-DPB2, PSMA2, DUTP2, ZIC5, SSB, SNURF, VRTN, EEF1E1, RP11-640N20.6, LSM6, SINHCAF, PRPF40A, MDM2, PSMA4, S100A13, HAUS1, FKBP3, ABRACL, PRDX1,
HMGB3P6, BNIP3P17, ATP5MF, OSTCP5, CENPW, ZIC2, NDUFS5, PFDN4, MSH2, EXOSC8, COX6A1, COXFA4, PDZPH1P, TRMT112, H2AZ1, GTF3C6, TCF7L1, CKS1B, SARNP, FZD7, TMA7, APELA, RPS14, SMAGP, RTRAF,
ZNF826P, NDUFA13, SNRPD1, CCNG1, SUMO1, ETAA1, PSMA3, SERINC5, LSM5, ATP5MK, RP11-801G16.2, CALM2, MRPL13, MRPL11, SNRPD2, CDC123, COX7C, UQCC2, RFC4, TRIM59, DPY30, UQCR10, ZNF415, ZNF208, PRDX3,
JADE1, SNRPB2, RBIS, PARPBP, OSTC, POLR2F, SLC7A3, CRIPTO, RP4-613B23.5, RPP30, ABHD12B, LDHB, HIKESHI, RP11-40A7.2, C13orf42, RAD51AP1, SS18L2, TOMM5, JARID2, TIMM8B, TPRKB, ROMO1, RP11-700P18.2, HMGN3, HTR1D,
ESF1, FOXH1, HELLS, CRIPTO3, CRYGEP, CTC-487M23.8, MRPL32, MRPL51, TBCA, SET, NDUFC2-KCTD14, DGUOK, PSIP1, METTL5, ADRA2B, UCMA, PSMB5, BCCIP, ADAMTS19, DSCC1, UQCRH, ESRP1, MMACHC, NASP, HMGB1,
MT-CO2, C17orf75, IDH1, POLR2I, RAN, BEX3, RP11-977G19.10, MIS18A, DPH6, CCNB2, PDCD5, RP11-196G11.1, NLGN4X, SNRPN, C11orf98, SEC11B, LRR1, RAD54B, NANOG, PAPSS1, EDA, COX5B, TXNDC17, EIF2S3, NPM1,
MALSU1, TMA16, GINS1, CDC26, GGCT, AP1M2, THYN1, AK4, GUCA1A, RPS3AP34, GMNN, DPPA4, MAD2L1, MORF4L1, HHLA1, SGO1, TRIM71, RBX1, MFHAS1, CCKBR, NFYB, MRPL50, XRCC5, PHC1, RPS19,
C1GALT1P2, GULP1, PSMD7, PDHB, SNRPD3, ACRV1, RAB13, AASS, FZD5, BCAT1, C14orf119, TIMM10, TRIML2, MDH1, CECR2, RPS4Y1, CHCHD1, SEPTIN14P12, AC024937.6, EIF2S2, TMEM92, LIN28A, MRPS10, EIF1AX, TCEAL8,
SFRP1, SERF2, DCP2, RBPMS2, RP11-466F5.6, HMGB3, CIAO2A, RPL15, OIP5, COX16, BRIX1, SNRPC, TTK, MRPS9, ESCO1, SKIL, TGIF1, CENPN, AC096949.1, MT-ATP8, RPL21, SRRM1, CDYL, KNTC1, SLC25A5P4,
KDF1, C11orf58, NDUFAB1, MND1, RPL41, NAA15, CENPU, MRPL27, RPL22L1, LRAT, TEX10, ATP5PO, CSRP2, RP11-540B6.2, PET100, ZNF232, MRPL20, CD24, SKA3, CCDC138, ANAPC11, GPATCH4, VRK1, WDR45BP1, UBE2C
